Organism: Danio rerio
Source: Gene Ontology annotations
Aspect: cellular component
Evidence codes: IBA biological aspect of ancestor; IEA electronic annotation; ISS sequence or structural similarity

Genes annotated directly (3):
- ercc3 (ERCC excision repair 3, TFIIH core complex helicase subunit): part of, ISS; IBA
- gtf2h3: part of, IBA; IEA
- gtf2h5: part of, IBA

Further genes annotated to more specific terms (1):
- ccnh (cyclin H)

GO term: transcription factor TFIIH holo complex
A complex that is capable of kinase activity directed towards the C-terminal Domain (CTD) of the largest subunit of RNA polymerase II and is essential for initiation at RNA polymerase II promoters in vitro. It is composed of the core TFIIH complex and the TFIIK complex.
Identifier: GO:0005675
Synonyms: cyclin-dependent protein kinase activating kinase holoenzyme complex; holo TFIIH complex
Parent terms: is a nuclear cyclin-dependent protein kinase holoenzyme complex; is a carboxy-terminal domain protein kinase complex; is a RNA polymerase II transcription regulator complex; part of RNA polymerase II, holoenzyme
Child terms with annotated genes: transcription factor TFIIK complex (1)
